Cataract, Pulverulent
Homo sapiens, DisGeNET, curated associations

UMLS: C1833118
Class: Disease or Syndrome

Associated genes (9):
- VIM (vimentin): score 0.60; ORPHANET; 1 papers
- GJA8 (gap junction protein alpha 8): score 0.43; ORPHANET; 1 papers
- CRYBB1 (crystallin beta B1): score 0.41; ORPHANET; 3 papers
- CRYGC (crystallin gamma C): score 0.31; ORPHANET; 2 papers
- GJA3 (gap junction protein alpha 3): score 0.31; ORPHANET; 1 papers
- MAF (MAF bZIP transcription factor): score 0.31; ORPHANET; 2 papers
- BFSP2 (beaded filament structural protein 2): score 0.31; ORPHANET; 1 papers
- CRYBB2 (crystallin beta B2): score 0.30; ORPHANET; 1 papers
- CRYGD (crystallin gamma D): score 0.30; ORPHANET; 1 papers
